Organism: Xenopus tropicalis
Source: Gene Ontology annotations
Aspect: molecular function
Evidence codes: IBA biological aspect of ancestor; IEA electronic annotation

Genes annotated directly: enables, IEA; IBA (5):
il17ra, il17rc, il17rd, il17re, il17rel

Further genes annotated to more specific terms (2):
il23r, il27ra

GO term: interleukin-17 receptor activity
Combining with any member of the interleukin-17 family of cytokines and transmitting the signal from one side of the membrane to the other to initiate a change in cell activity.
Identifier: GO:0030368
Synonyms: IL-17 receptor activity; IL-17R
Parent terms: is a cytokine receptor activity
Child terms with annotated genes: interleukin-27 receptor activity (2)
